GO term: nucleoside transport
Species: Gallus gallus
Database: Gene Ontology annotations
Description: The directed movement of a nucleoside, a nucleobase linked to either beta-D-ribofuranose (ribonucleoside) or 2-deoxy-beta-D-ribofuranose, (a deoxyribonucleotide), into, out of or within a cell, or between cells, by means of some agent such as a transporter or pore.
Identifier: GO:0015858
Parent terms: is a nucleobase-containing compound transport; is a carbohydrate derivative transport
Child terms with annotated genes: pyrimidine nucleoside transport (3); adenosine transport (3); inosine transport (2); nucleoside transmembrane transport (6)
Aspect: biological process
Evidence codes: IEA electronic annotation

Genes annotated directly (2):
- SLC29A1 (solute carrier family 29 member 1): involved in, IEA
- SLC29A3 (solute carrier family 29 member 3): involved in, IEA

Further genes annotated to more specific terms (4):
SLC28A3, SLC29A4, SLC28A2, SLC25A26
